Transcription factor: HMX3 (H6 family homeobox 3)
Species: Homo sapiens
Database: ChEA3 tissue library, hematopoietic
Content: genes co-expressed with the factor in samples of this tissue

Co-expressed genes (300):
HMX2, ZIC2, GRIN2D, PPP1R27, ONECUT2, GJD3, APOC4-APOC2, BARX1, APOC2, TSKS, RP11-201K10.3, OPLAH, KCNC3, NEUROG3, KIRREL2, DLX1, DUSP5P1, RP11-578F21.6, WNT10B, VARS1, DLX5, LONP1, RP11-350O14.18, SP9, NKD2,
RP11-805F19.4, GOLGA8N, REEP6, GOLGA8M, AC234582.2, XAGE1B, EEF2, GOLGA8J, ADGRL2, RP11-578F21.10, HOXA13, ASS1, WNT6, TIFAB, KCNQ3, UQCRFS1P2, GOLGA8S, EEF1A1P5, LAMP5, SHISA7, MYBPH, TMUB1, HMGA1P1, RPP25, RP11-5A19.5,
RP13-77O11.8, SSX15P, NOTUM, CTD-3074O7.7, YDJC, PLPPR3, BOP1, PCSK4, SDC2, PRELID2P1, RPS2, KIFC2, COLGALT2, LGR4, MAGEA9B, FIBCD1, AC055876.1, KCNN2, WBP1LP2, DDIT4, SLC4A2, SCRIB, ITPKA, PITX1, CYC1,
CACNA2D4, TP73, XAGE1A, UBE2S, RET, ZBTB33, ABHD17AP6, ITGAL, TMEM54, ESRRA, AP1S1, PABPC1, CTC-360G5.8, AJM1, ECI1, HCN2, RPS9, ATRN, FCAMR, ASPNAT, SEPTIN5, BCL2L12, CDKN2C, BCL2L10, FLRT1,
FDXR, STAR, STAC3, PKP3, RP11-108F13.2, TMEM198, SIX5, CCDC106, FOXL2, GSTM3P1, EPOP, HMGA1, ST3GAL3, ISOC2, TUBB7P, PYCR1, ADAT3, AK2, IRX3, ANKRD63, RCOR2, SLC25A1, HAPLN2, SHMT2, HMGA1P8,
KLHL17, DVL1, AMH, DUXAP2, RNASEH1P1, AARS1, SIRPB3P, NDFIP2, EPB41L3, LPCAT1, UBE2SP2, RHBDL3, SYMPK, OR8R1P, ANXA4, RAC3, CBX8, GAGE2A, BAG6, KHSRP, UNC93B1, SOHLH1, CCNO, PLD3, AGRN,
GOLGA8Q, KISS1R, KLK13, NOC2L, GBX2, DLX4, RBM42, RECQL4, MLLT1, SLC52A2, CSPG4P13, HOXB9, ATAD3A, MAGEA2B, NTSR1, CHAC1, EIF4A1, RNF224, UBE2M, CHST4, OR1F1, SREBF1, DAZAP1, GAGE2E, CBS,
ICAM5, ENDOG, MAPK15, PPFIA3, IQSEC2, HPD, MAGEA12, NFKBIL1, CELSR2, MEF2D, CTD-2575K13.6, ABHD17A, LTBP4, SYNGR3, ZNF598, RP11-1180F24.1, PDLIM1, SESN2, RP11-271K11.1, CBARP, POLRMT, KLF16, NSMF, PTBP1, CELSR3,
RP11-26F2.2, CD164L2, LMTK3, DUSP13B, NUP210, OPN3, PGAM1, TOMM40, RELL2, C19orf81, TRAF7, ASNS, KNOP1P1, MAGEA2, RPL8, CCDC116, PRRC2A, SACK1H, RPS16, TRAP1, UTF1, PRELID1, MAGEA6, CSPG4, BMI1,
RHOXF2, JAG2, KIAA0930, SDF2L1, FOXP4, CDT1, HTR7, U2AF2, FLNC, GOLGA2P3Y, POLRMTP1, HIRA, ACTN4, LMNB2, SATB2, PRAME, TGFBR3L, AHRR, ACTG1, RP11-269M20.2, PTPRN2, ASIC3, ZBTB12, RP11-622O11.5, FGF21,
ATP13A1, SF3A2, CTAG2, NXF3, CCL23, PTP4A3, CDC42EP1, PSAT1, HS6ST2, SSBP4, RP11-104C4.4, AKR7A2, ITGA7, PSMA8, CSPG5, PFDN6, TMEM102, NELFB, NDOR1, CIMAP1D, PREB, UBE2SP1, TTLL12, GAGE12F, GAGE12G,
RANBP1, YIF1B, RP11-357K9.2, ATF5, DOT1L, DGCR2, SLC1A5, SDF4, CTU1, LINGO1, SNCG, CHCHD10, VCX3B, CD70, AC090774.2, HNRNPL, PDCD2, MAGEA3, VCX3A, SNAPC2, COMTD1, CLUH, GTF2H4, CYP2F2P, RP11-641D5.1
